Organism: Drosophila melanogaster
Source: Alliance of Genome Resources disease annotations
Evidence codes: IEA electronic annotation

Associated genes (1):
- AIF (Apoptosis inducing factor): implicated via orthology, IEA based on AIFM1 (Hsa)

Disease: X-linked deafness 5
A neuropathy characterized by childhood onset of auditory neuropathy and later onset of distal sensory impairment due to diffuse peripheral neuropathy that has material basis in hemizygous or homozygous mutation in the AIFM1 gene on chromosome Xq26.1.
Identifier: DOID:0111741
Synonyms: AUNX1; DFNX5; X-linked auditory neuropathy 1 with peripheral sensory neuropathy; X-linked auditory neuropathy with peripheral sensory neuropathy type 1; X-linked deafness 5 with peripheral neuropathy; X-linked HSAN with deafness
Parent terms: is a X-linked nonsyndromic deafness; is a X-linked recessive disease; is a vestibulocochlear nerve disease; is a Auditory Neuropathy
